MFAP4 (Homo sapiens): relations recorded in MSigDB transcription factor motif sets

MFAP4 has its expression controlled by NHLH1; SMAD3; TCF3.